MRPL34 (Homo sapiens): relations recorded in curated interaction databases

MRPL34 interacts with APP (BioGRID) [PMID 21244100, 21832049]; ARGLU1 (IntAct) [PMID 30698747]; ATAD3A (IntAct) [PMID 22453275]; AURKAIP1 (IntAct) [PMID 32737313]; C19orf53 (IntAct/BioGRID) [PMID 28514442]; CHCHD1 (IntAct) [PMID 32737313]; CSNK1G3 (IntAct/BioGRID) [PMID 28514442, 33961781]; DAP3 (IntAct) [PMID 32737313]; GADD45GIP1 (IntAct/BioGRID) [PMID 25278503, 28892042, 32737313, 33961781]; GFM1 (IntAct) [PMID 32737313]; H1-7 (BioGRID) [PMID 33961781]; HBZ (IntAct/BioGRID) [PMID 28514442, 33961781]; HNF4A (BIND) [PMID 14988562]; IPO5 (IntAct/BioGRID) [PMID 28514442, 33961781]; KBTBD7 (IntAct/BioGRID) [PMID 28514442]; KLF15 (IntAct) [PMID 35016035]; MACROH2A2 (IntAct/BioGRID) [PMID 28514442]; MALSU1 (IntAct) [PMID 28892042]; MAPT (IntAct) [PMID 35063084]; MBP (BioGRID) [PMID 12624112]; MIEF1 (IntAct) [PMID 28892042]; MRPL1 (IntAct/BioGRID) [PMID 26496610]; MRPL10 (IntAct/BioGRID) [PMID 25278503, 28514442, 28892042, 32737313, 33961781]; MRPL11 (IntAct) [PMID 25278503, 28892042, 32737313]; MRPL12 (IntAct/BioGRID) [PMID 32737313, 33961781].
MRPL34 interacts with MRPL13 (IntAct/BioGRID) [PMID 25278503, 28892042, 32737313, 33961781]; MRPL14 (IntAct) [PMID 25278503, 28892042, 32737313]; MRPL15 (IntAct) [PMID 25278503, 28892042, 32737313]; MRPL16 (IntAct) [PMID 25278503, 28892042, 32737313]; MRPL17 (IntAct) [PMID 25278503, 28892042, 32737313]; MRPL18 (IntAct/BioGRID) [PMID 25278503, 28892042, 33961781]; MRPL19 (IntAct) [PMID 25278503, 28892042, 32737313]; MRPL2 (IntAct/BioGRID) [PMID 25278503, 28892042, 32737313, 33961781]; MRPL20 (IntAct) [PMID 25278503, 28892042, 32737313]; MRPL21 (IntAct) [PMID 25278503, 28892042, 32737313]; MRPL22 (IntAct) [PMID 25278503, 28892042]; MRPL23 (IntAct) [PMID 25278503, 28892042, 32737313]; MRPL24 (IntAct) [PMID 25278503, 28892042, 32737313]; MRPL27 (IntAct/BioGRID) [PMID 25278503, 28892042, 32737313, 33961781]; MRPL28 (IntAct/BioGRID) [PMID 25278503, 26186194, 28514442, 28892042, 32737313, 33961781]; MRPL3 (IntAct) [PMID 25278503, 28892042, 32737313]; MRPL30 (IntAct/BioGRID) [PMID 25278503, 28892042, 32737313, 33961781]; MRPL32 (IntAct) [PMID 25278503, 28892042, 32737313]; MRPL33 (IntAct) [PMID 25278503, 28892042, 32737313]; MRPL35 (IntAct/BioGRID) [PMID 25278503, 28514442, 28892042, 32737313]; MRPL36 (IntAct) [PMID 25278503, 28892042, 32737313]; MRPL37 (IntAct/BioGRID) [PMID 25278503, 28892042, 32737313, 33961781]; MRPL38 (IntAct) [PMID 25278503, 28892042, 32737313]; MRPL39 (IntAct/BioGRID) [PMID 25278503, 26186194, 28514442, 28892042, 32737313, 33961781]; MRPL4 (IntAct/BioGRID) [PMID 25278503, 26186194, 28514442, 28892042, 32737313, 33961781].
MRPL34 interacts with MRPL40 (IntAct) [PMID 25278503, 28892042, 32737313]; MRPL41 (IntAct/BioGRID) [PMID 25278503, 28514442, 28892042, 32737313]; MRPL42 (IntAct/BioGRID) [PMID 25278503, 28514442, 28892042, 32737313]; MRPL43 (IntAct) [PMID 25278503, 28892042, 32737313]; MRPL44 (IntAct) [PMID 25278503, 28892042, 32737313]; MRPL45 (IntAct) [PMID 25278503, 28892042, 32737313]; MRPL46 (IntAct) [PMID 25278503, 28892042, 32737313]; MRPL47 (IntAct/BioGRID) [PMID 25278503, 26186194, 28514442, 28892042, 32737313, 33961781]; MRPL48 (IntAct) [PMID 25278503, 28892042, 32737313]; MRPL49 (IntAct) [PMID 25278503, 28892042, 32737313]; MRPL50 (IntAct/BioGRID) [PMID 25278503, 26496610, 28514442, 28892042, 32737313, 33961781]; MRPL51 (IntAct) [PMID 25278503, 28892042, 32737313]; MRPL52 (IntAct/BioGRID) [PMID 25278503, 28892042, 33961781]; MRPL53 (IntAct/BioGRID) [PMID 25278503, 28892042, 32737313, 33961781]; MRPL54 (IntAct) [PMID 28892042, 32737313]; MRPL55 (IntAct) [PMID 28892042, 32737313]; MRPL57 (IntAct) [PMID 25278503, 28892042, 32737313]; MRPL58 (IntAct/BioGRID) [PMID 25278503, 28892042, 32737313, 32877691]; MRPL9 (IntAct/BioGRID) [PMID 25278503, 26496610, 28892042, 32737313]; MRPS10 (IntAct) [PMID 32737313]; MRPS11 (IntAct) [PMID 32737313]; MRPS12 (IntAct) [PMID 32737313]; MRPS14 (IntAct) [PMID 32737313]; MRPS15 (IntAct) [PMID 32737313]; MRPS16 (IntAct) [PMID 32737313].
MRPL34 interacts with MRPS17 (IntAct) [PMID 32737313]; MRPS18A (IntAct) [PMID 25278503, 28892042, 32737313]; MRPS18B (IntAct) [PMID 32737313]; MRPS18C (IntAct) [PMID 32737313]; MRPS2 (IntAct) [PMID 32737313]; MRPS21 (IntAct) [PMID 32737313]; MRPS22 (IntAct) [PMID 32737313]; MRPS23 (IntAct) [PMID 32737313]; MRPS24 (IntAct) [PMID 32737313]; MRPS25 (IntAct) [PMID 32737313]; MRPS26 (IntAct) [PMID 32737313]; MRPS27 (IntAct) [PMID 32737313]; MRPS28 (IntAct) [PMID 32737313]; MRPS30 (IntAct/BioGRID) [PMID 25278503, 26186194, 28514442, 28892042, 32737313, 33961781]; MRPS31 (IntAct) [PMID 32737313]; MRPS33 (IntAct) [PMID 32737313]; MRPS34 (IntAct) [PMID 32737313]; MRPS35 (IntAct) [PMID 32737313]; MRPS5 (IntAct) [PMID 32737313]; MRPS6 (IntAct) [PMID 32737313]; MRPS7 (IntAct) [PMID 32737313]; MRPS9 (IntAct) [PMID 32737313]; MTRES1 (BioGRID) [PMID 32877691]; MTRFR (BioGRID) [PMID 32877691]; MYC (BioGRID) [PMID 35013218].
MRPL34 interacts with MYCN (BioGRID) [PMID 35013218]; NDUFAB1 (IntAct) [PMID 28892042]; PTCD3 (IntAct) [PMID 32737313]; RANBP6 (IntAct/BioGRID) [PMID 28514442, 33961781]; RAP1A (IntAct/BioGRID) [PMID 28514442, 33961781]; RBIS (IntAct/BioGRID) [PMID 28514442, 33961781]; RHOG (BioGRID) [PMID 31871319]; RPL13 (IntAct/BioGRID) [PMID 26186194, 28514442]; RPL19 (BioGRID) [PMID 33961781]; RPL38 (IntAct/BioGRID) [PMID 28514442, 33961781]; RPL6 (IntAct/BioGRID) [PMID 26186194, 28514442]; RPS8 (IntAct/BioGRID) [PMID 26186194, 28514442]; SLC27A2 (IntAct/BioGRID) [PMID 28514442, 33961781]; TMEM192 (BioGRID) [PMID 33545068]; TNIP2 (BioGRID) [PMID 27609421]; TRA2A (IntAct/BioGRID) [PMID 26186194, 28514442]; UBE2O (BioGRID) [PMID 36273042]; USP15 (BioGRID) [PMID 32671073]; UTP11 (IntAct/BioGRID) [PMID 28514442, 33961781]; ZC3H3 (IntAct/BioGRID) [PMID 26186194, 28514442]; ZRANB1 (BioGRID) [PMID 35944360].
MRPL34 is in a complex with DAP3 (CORUM) [PMID 14681386]; GADD45GIP1 (IntAct) [PMID 14681455, 25838379, 26789594, 27023846]; KGD4 (CORUM) [PMID 14681386]; LACTB (CORUM) [PMID 14681386]; MRPL1 (IntAct/CORUM) [PMID 14681386, 14681455, 25838379, 26789594, 27023846]; MRPL10 (IntAct/CORUM) [PMID 14681386, 14681455, 25838379, 26789594, 27023846]; MRPL11 (IntAct/CORUM) [PMID 14681386, 14681455, 25838379, 26789594, 27023846]; MRPL12 (IntAct/CORUM) [PMID 14681386, 14681455, 25838379, 26789594, 27023846]; MRPL13 (IntAct/CORUM) [PMID 14681386, 14681455, 25838379, 26789594, 27023846]; MRPL14 (IntAct/CORUM) [PMID 14681386, 14681455, 25838379, 26789594, 27023846]; MRPL15 (IntAct/CORUM) [PMID 14681386, 14681455, 25838379, 26789594, 27023846]; MRPL16 (IntAct/CORUM) [PMID 14681386, 14681455, 25838379, 26789594, 27023846]; MRPL17 (IntAct/CORUM) [PMID 14681386, 14681455, 25838379, 26789594, 27023846]; MRPL18 (IntAct/CORUM) [PMID 14681386, 14681455, 25838379, 26789594, 27023846]; MRPL19 (IntAct/CORUM) [PMID 14681386, 14681455, 25838379, 26789594, 27023846]; MRPL2 (IntAct/CORUM) [PMID 14681386, 14681455, 25838379, 26789594, 27023846]; MRPL20 (IntAct/CORUM) [PMID 14681386, 14681455, 25838379, 26789594, 27023846]; MRPL21 (IntAct/CORUM) [PMID 14681386, 14681455, 25838379, 26789594, 27023846]; MRPL22 (IntAct/CORUM) [PMID 14681386, 14681455, 25838379, 26789594, 27023846]; MRPL23 (IntAct/CORUM) [PMID 14681386, 14681455, 25838379, 26789594, 27023846]; MRPL24 (IntAct/CORUM) [PMID 14681386, 14681455, 25838379, 26789594, 27023846]; MRPL27 (IntAct/CORUM) [PMID 14681386, 14681455, 25838379, 26789594, 27023846]; MRPL28 (IntAct/CORUM) [PMID 14681386, 14681455, 25838379, 26789594, 27023846]; MRPL3 (IntAct/CORUM) [PMID 14681386, 14681455, 25838379, 26789594, 27023846]; MRPL30 (IntAct/CORUM) [PMID 14681386, 14681455, 25838379, 26789594, 27023846].
MRPL34 is in a complex with MRPL32 (IntAct/CORUM) [PMID 14681386, 14681455, 25838379, 26789594, 27023846]; MRPL33 (IntAct/CORUM) [PMID 14681386, 14681455, 25838379, 26789594, 27023846]; MRPL35 (IntAct/CORUM) [PMID 14681386, 14681455, 25838379, 26789594, 27023846]; MRPL36 (IntAct/CORUM) [PMID 14681386, 14681455, 25838379, 26789594, 27023846]; MRPL37 (IntAct/CORUM) [PMID 14681386, 14681455, 25838379, 26789594, 27023846]; MRPL38 (IntAct/CORUM) [PMID 14681386, 14681455, 25838379, 26789594, 27023846]; MRPL39 (IntAct/CORUM) [PMID 14681386, 14681455, 25838379, 26789594, 27023846]; MRPL4 (IntAct/CORUM) [PMID 14681386, 14681455, 25838379, 26789594, 27023846]; MRPL40 (IntAct/CORUM) [PMID 14681386, 14681455, 25838379, 26789594, 27023846]; MRPL41 (IntAct/CORUM) [PMID 14681386, 14681455, 25838379, 26789594, 27023846]; MRPL42 (IntAct/CORUM) [PMID 14681386, 14681455, 25838379, 26789594, 27023846]; MRPL43 (IntAct/CORUM) [PMID 14681386, 14681455, 25838379, 26789594, 27023846]; MRPL44 (IntAct/CORUM) [PMID 14681386, 14681455, 25838379, 26789594, 27023846]; MRPL45 (IntAct/CORUM) [PMID 14681386, 14681455, 25838379, 26789594, 27023846]; MRPL46 (IntAct/CORUM) [PMID 14681386, 14681455, 25838379, 26789594, 27023846]; MRPL47 (IntAct/CORUM) [PMID 14681386, 14681455, 25838379, 26789594, 27023846]; MRPL48 (IntAct/CORUM) [PMID 14681386, 14681455, 25838379, 26789594, 27023846]; MRPL49 (IntAct/CORUM) [PMID 14681386, 14681455, 25838379, 26789594, 27023846]; MRPL50 (IntAct/CORUM) [PMID 14681386, 14681455, 25838379, 26789594, 27023846]; MRPL51 (IntAct/CORUM) [PMID 14681386, 14681455, 25838379, 26789594, 27023846]; MRPL52 (IntAct/CORUM) [PMID 14681386, 14681455, 25838379, 26789594, 27023846]; MRPL53 (IntAct/CORUM) [PMID 14681386, 14681455, 25838379, 26789594, 27023846]; MRPL54 (IntAct/CORUM) [PMID 14681386, 14681455, 25838379, 26789594, 27023846]; MRPL55 (IntAct/CORUM) [PMID 14681386, 14681455, 25838379, 26789594, 27023846]; MRPL57 (IntAct) [PMID 14681455, 25838379, 26789594, 27023846].
MRPL34 is in a complex with MRPL58 (IntAct) [PMID 14681455, 25838379, 26789594, 27023846]; MRPL9 (IntAct/CORUM) [PMID 14681386, 14681455, 25838379, 26789594, 27023846]; MRPS10 (CORUM) [PMID 14681386]; MRPS11 (CORUM) [PMID 14681386]; MRPS12 (CORUM) [PMID 14681386]; MRPS14 (CORUM) [PMID 14681386]; MRPS15 (CORUM) [PMID 14681386]; MRPS16 (CORUM) [PMID 14681386]; MRPS17 (CORUM) [PMID 14681386]; MRPS18A (IntAct/CORUM) [PMID 14681386, 14681455, 25838379, 26789594, 27023846]; MRPS18B (CORUM) [PMID 14681386]; MRPS18C (CORUM) [PMID 14681386]; MRPS2 (CORUM) [PMID 14681386]; MRPS21 (CORUM) [PMID 14681386]; MRPS22 (CORUM) [PMID 14681386]; MRPS23 (CORUM) [PMID 14681386]; MRPS24 (CORUM) [PMID 14681386]; MRPS25 (CORUM) [PMID 14681386]; MRPS26 (CORUM) [PMID 14681386]; MRPS27 (CORUM) [PMID 14681386]; MRPS28 (CORUM) [PMID 14681386]; MRPS30 (IntAct/CORUM) [PMID 14681386, 14681455, 25838379, 26789594, 27023846]; MRPS31 (CORUM) [PMID 14681386]; MRPS33 (CORUM) [PMID 14681386]; MRPS34 (CORUM) [PMID 14681386].
MRPL34 is in a complex with MRPS35 (CORUM) [PMID 14681386]; MRPS5 (CORUM) [PMID 14681386]; MRPS6 (CORUM) [PMID 14681386]; MRPS7 (CORUM) [PMID 14681386]; MRPS9 (CORUM) [PMID 14681386].